Organism: Homo sapiens
Source: Enrichr library Rare Diseases AutoRIF Gene Lists
Set type: genes associated with a disease
Resource: https://amp.pharm.mssm.edu/geneshot/

Genes (121):
- PRKN (parkin RBR E3 ubiquitin protein ligase)
- GNMT (glycine N-methyltransferase)
- CD46 (CD46 molecule)
- NAGS (N-acetylglutamate synthase)
- ACADS (acyl-CoA dehydrogenase short chain)
- SLC2A1 (solute carrier family 2 member 1)
- ACAT1 (acetyl-CoA acetyltransferase 1)
- MMACHC (metabolism of cobalamin associated C)
- REN (renin)
- ETHE1 (ETHE1 persulfide dioxygenase)
- GCSH (glycine cleavage system protein H)
- MCEE (methylmalonyl-CoA epimerase)
- CGA (glycoprotein hormones, alpha polypeptide)
- SLC7A7 (solute carrier family 7 member 7)
- MCCC1 (methylcrotonyl-CoA carboxylase subunit 1)
- C2 (complement C2)
- MMAB (metabolism of cobalamin associated B)
- FMO3 (flavin containing dimethylaniline monoxygenase 3)
- SUOX (sulfite oxidase)
- AUH (AU RNA binding methylglutaconyl-CoA hydratase)
- L2HGDH (L-2-hydroxyglutarate dehydrogenase)
- ETFDH (electron transfer flavoprotein dehydrogenase)
- PTS (6-pyruvoyltetrahydropterin synthase)
- ALDH5A1 (aldehyde dehydrogenase 5 family member A1)
- GAA (alpha glucosidase)
- MAL (mal, T cell differentiation protein (MAL blood group))
- HPD (4-hydroxyphenylpyruvate dioxygenase)
- CBLC (Cbl proto-oncogene C)
- PHGDH (phosphoglycerate dehydrogenase)
- PAH (phenylalanine hydroxylase)
- HIBCH (3-hydroxyisobutyryl-CoA hydrolase)
- BCKDHB (branched chain keto acid dehydrogenase E1 subunit beta)
- IVD (isovaleryl-CoA dehydrogenase)
- DBT (dihydrolipoamide branched chain transacylase E2)
- CPS1 (carbamoyl-phosphate synthase 1)
- SLC3A1 (solute carrier family 3 member 1)
- ALDH4A1 (aldehyde dehydrogenase 4 family member A1)
- POLE (DNA polymerase epsilon, catalytic subunit)
- ACAD8 (acyl-CoA dehydrogenase family member 8)
- DDC (dopa decarboxylase)
- POMC (proopiomelanocortin)
- MCC (MCC regulator of Wnt signaling pathway)
- CBLIF (cobalamin binding intrinsic factor)
- ACADSB (acyl-CoA dehydrogenase short/branched chain)
- SARDH (sarcosine dehydrogenase)
- OPLAH (5-oxoprolinase, ATP-hydrolysing)
- FMO4 (flavin containing dimethylaniline monoxygenase 4)
- AMT (aminomethyltransferase)
- ACSF3 (acyl-CoA synthetase family member 3)
- MGA (MAX dimerization protein MGA)
- ARG1 (arginase 1)
- FH (fumarate hydratase)
- GAMT (guanidinoacetate N-methyltransferase)
- HP (haptoglobin)
- ABCG8 (ATP binding cassette subfamily G member 8)
- CBL (Cbl proto-oncogene)
- DLD (dihydrolipoamide dehydrogenase)
- MCCC2 (methylcrotonyl-CoA carboxylase subunit 2)
- CPT2 (carnitine palmitoyltransferase 2)
- KIT (KIT proto-oncogene, receptor tyrosine kinase)
- ASL (argininosuccinate lyase)
- HSD17B10 (hydroxysteroid 17-beta dehydrogenase 10)
- TG (thyroglobulin)
- GATM (glycine amidinotransferase)
- TNF (tumor necrosis factor)
- ACADVL (acyl-CoA dehydrogenase very long chain)
- MAT1A (methionine adenosyltransferase 1A)
- CASP3 (caspase 3)
- SUCLA2 (succinate-CoA ligase ADP-forming subunit beta)
- MOCS1 (molybdenum cofactor synthesis 1)
- LAT (linker for activation of T cells)
- MTHFR (methylenetetrahydrofolate reductase)
- SLC25A13 (solute carrier family 25 member 13)
- SUCLG1 (succinate-CoA ligase GDP/ADP-forming subunit alpha)
- ADO (2-aminoethanethiol dioxygenase)
- CBLB (Cbl proto-oncogene B)
- VIP (vasoactive intestinal peptide)
- ANKAR (ankyrin and armadillo repeat containing)
- SCD (stearoyl-CoA desaturase)
- ACY1 (aminoacylase 1)
- C3 (complement C3)
- FMO2 (flavin containing dimethylaniline monoxygenase 2)
- SLC25A15 (solute carrier family 25 member 15)
- MADD (MAP kinase activating death domain)
- CTNS (cystinosin, lysosomal cystine transporter)
- PCCA (propionyl-CoA carboxylase subunit alpha)
- PRODH (proline dehydrogenase 1)
- OTC (ornithine transcarbamylase)
- MMAA (metabolism of cobalamin associated A)
- G6PD (glucose-6-phosphate dehydrogenase)
- GCDH (glutaryl-CoA dehydrogenase)
- SLC7A9 (solute carrier family 7 member 9)
- FMO1 (flavin containing dimethylaniline monoxygenase 1)
- ATR (ATR checkpoint kinase)
- MTOR (mechanistic target of rapamycin kinase)
- GLDC (glycine decarboxylase)
- APOE (apolipoprotein E)
- MAK (male germ cell associated kinase)
- BCKDHA (branched chain keto acid dehydrogenase E1 subunit alpha)
- C6 (complement C6)
- MMUT (methylmalonyl-CoA mutase)
- C5 (complement C5)
- CIT (citron rho-interacting serine/threonine kinase)
- OAT (ornithine aminotransferase)
- GAN (gigaxonin)
- TERT (telomerase reverse transcriptase)
- TYR (tyrosinase)
- HMGCL (3-hydroxy-3-methylglutaryl-CoA lyase)
- CBS (cystathionine beta-synthase)
- AASS (aminoadipate-semialdehyde synthase)
- SLC6A8 (solute carrier family 6 member 8)
- AFP (alpha fetoprotein)
- PCCB (propionyl-CoA carboxylase subunit beta)
- MMADHC (metabolism of cobalamin associated D)
- HGD (homogentisate 1,2-dioxygenase)
- LMBRD1 (LMBR1 domain containing 1)
- FOS (Fos proto-oncogene, AP-1 transcription factor subunit)
- OPA3 (outer mitochondrial membrane lipid metabolism regulator OPA3)
- ABCG5 (ATP binding cassette subfamily G member 5)
- TAT (tyrosine aminotransferase)
- FAH (fumarylacetoacetate hydrolase)

Set: Inborn amino acid metabolism disorder
